CCF-STTG1
Homo sapiens, Harmonizome dataset GDSC Cell Line Gene Expression Profiles

Set type: cell line
Association: gene-cell line associations by differential expression of gene across cell lines
Measurement: gene expression by microarray

High expression (155):
CDK6, LBP, CPM, BYSL, KLRF1, NEO1, TBXAS1, BLTP1, FOXF1, ITGA8, MDM2, CXCL12, SOX5, ARHGAP28, TDO2, CTSC, PLPP1, ACVR1, TMEM100, PSD3, GPM6A, LAMB1, SNED1, FOXF2, SALL1,
PRKAR2B, FBXL7, PCDHB8, TRPC3, ACVR2A, ISOC1, CHL1, PRUNE2, SERPINB6, CCDC102B, OLFML2B, CCND3, SNN, SLCO1C1, ZBTB20, PDE5A, MRPS10, PDGFD, SLC14A1, CTSO, TNS2, ACVRL1, UGGT2, CRISPLD2, USP46,
SATB2, IL7, HSPA2, SFRP4, PDGFRA, SP3, OPCML, CXCL13, PRRX2, IRF2, PDGFRB, PLA2G4A, LAMA2, COL8A1, GRIA4, MEOX2, LAMA4, ST8SIA5, WFDC1, COPS8, PCNX1, SLCO2A1, COLEC12, ADD1, CYP26B1,
RUFY2, SMPD1, TP53I11, KANK2, DIXDC1, FKBP9, PTGS1, TRPA1, ATXN1, EMID1, RIT1, SGCB, SCUBE2, MXRA5, STC1, CASK, ACAD8, NFE2L2, ADH5, KCTD12, KANK1, C1S, SLC35D1, NPTX1, BMPR1A,
ELOVL6, GFAP, IL1R1, FZD7, EML1, ABCC4, FLT3LG, CLN5, IL6ST, ADCY3, FBXL5, SETD1B, GLI3, IRF1, ANKMY2, MAN1C1, HAB1, EPHX1, NR2F1, BTN3A3, CA12, PTPRG, PTGS2, KIT, LYPD1,
RHOBTB1, MRC2, BDKRB2, ACKR3, ITGAV, TBX2, RAP1A, PCOLCE, WDFY3, SPARCL1, ENAH, SLC7A11, EIF4G3, CDH6, NPAS3, TMEM184C, SMAD7, SSBP2, ACTL7A, VWA5A, CDH11, MMP2, GUCY1B1, CHST8, GCLC,
TNN, ENG, DCLK1, TNFRSF11B, KYNU

Low expression (351):
BBC3, RRP12, SLC29A1, KCNMB4, PFKFB2, SINHCAF, SV2B, ERC1, RPL8, SUPT4H1, RPS8, NETO2, RPS21, TRIM10, RPS23, RPL31, ZNF589, CCDC51, EPPIN, KCNJ14, EDA, TDRKH, RPLP0, RPL13A, OR7E19P,
THOC6, DDX3Y, RPL10A, RPL3, ASIC1, RPS16, PRSS16, RPL12, GPATCH4, PDCD4, ADM2, RPL38, EPC1, MTMR8, RPS9, RPL32, FPR3, PABPC1, RPS3, PABPC3, RPL14, USP53, VRK2, RANBP17, TRAP1,
TNNC2, RPS5, TRIM25, RPL4, RPS13, TWNK, RPL10, WDR74, MBP, GABRB2, KLK1, BCAN, SLC25A23, RPL13, NUP107, RPS17, TRIT1, GFUS, RPLP2, PSPN, PLAAT2, DPH2, NOP53, NKRF, SLC50A1,
NOLC1, GNG7, MRPL11, RPL29, RPS10, RPLP1, SPDEF, MNX1, SIRT5, EIF3E, AANAT, RACK1, TAF15, NPM3, HNF1A, RPS2, ROPN1B, DDX21, ACTN3, RPS14, RPL35, RPS19, RPL5, PPAN, ATAD3A,
TCF20, NDRG2, TMPRSS5, RHAG, IPO4, RPL15, RPIA, FAT2, RPL30, FMOD, KRT8P12, TEX15, DEFA6, RPL35A, EPN3, OTUB2, RPL39, PPM1H, HSPD1, DCTPP1, GRM3, RPL19, CCL4, RPL22, NIPSNAP1,
HBBP1, RPL23A, CDRT4, RPL7, PBX2, HMOX2, GRK3, MGAT4C, RPL37, UTP14A, TPSG1, RPS15A, SERPINA1, HK3, RPS12, GJB1, CD5L, VGF, MEOX1, RPL18, TAGLN3, EEF1B2, TAF5L, SLC7A4, EIF3L,
SPOCK3, KLHDC8A, SLCO1A2, SH2D3A, RPS18, RAB6B, CCNB1IP1, TSGA10, FLJ22184, PLS1, CXCL6, GABRG2, POLR2H, PAH, ANP32B, PCDHA6, GJA4, IMPDH2, ACADL, MRPL46, TPD52, RPS24, ANKEF1, EXPH5, POU2F3,
MMP20, PEX10, RPL9, PCDHA3, ZNF768, HSD17B8, RPL23, ARMC6, RPS11, GSK3A, FSTL3, RCC1, EEF2, TMEM185B, NDUFV1, VPS33A, RRS1, CRHR1, VTCN1, UGT2B4, UCK2, AHCY, FABP2, CIDEA, GPR173,
KLF5, NME5, RPS6, PSMB4, ZNF157, GTPBP4, SNRPE, AOC2, DUS1L, OBP2A, RPL6, FOXO4, CRYM, NHP2, TMEM177, FBL, NLE1, UGT2A3, BCL2L14, YARS2, PTMA, MVD, HCG26, DKC1, MT4,
SUPV3L1, IKZF4, KEL, GK3, MMP9, PPRC1, MAPK8IP1, RPS29, DDX4, PCSK2, PLA2G6, GHSR, TLR2, PRPF19, ESRP2, FAU, ICAM5, NPY2R, MC3R, FSCN3, HCAR3, MATN3, MRPL49, RPS27A, ZFAND1,
NPM1, IKZF3, SYNGR4, FLT3, SERPINB9, GNL3, IFNA13, MVK, MPP3, ALPG, RPS15, CYP7A1, PAX9, OTC, PADI2, MYCT1, F11R, GPT, APCS, ANGPTL7, ZFY, RPL36, ITGAM, ATP8B3, TRIM29,
INPP4B, EFL1, MOS, FOXE3, LRRC8B, P2RX5, CPLX2, PPP1R13B, GRIK5, DDX27, EEF1A1, CACNA1I, CCDC59, SCGN, PABPC4, HTATIP2, XK, RIPK4, CCNP, GUCY2D, MGC4859, NARS2, SPMAP2, ADD2, RPS7,
LSP1, WWC1, TNFSF9, PFDN4, TRMT1, MKS1, KCNA1, CHD7, GPR157, RPS25, NEUROD6, RND1, SIRT4, CD1E, MAGEA4, FCER1G, ALAS2, HUNK, ATP12A, MOB3B, CCDC71, IFNW1, RNFT2, NFE2L3, NEK11,
DLK2, RPL28, PFDN6, YBX1, SOCS7, LOC441204, NXPH3, SELE, RPS27, SUPT3H, SNTG2, COL17A1, SLC25A5, ULK4, HMGA1, ASIP, GOLGA8A, LHB, KLHDC4, RPL17, APC2, ATP2A1, SEC14L5, PROC, NTNG1,
COQ7
